# core promoter proximal region sequence-specific dna binding

Organism: Homo sapiens
Source: Harmonizome dataset GO Molecular Function Annotations
Set type: molecular function
Association: gene-molecular function associations from curated gene annotations
Measurement: association by literature curation

Interacting selectively and non-covalently with a sequence of DNA that is in cis with and relatively close to the core promoter. The transcribed region might be described as a gene, cistron, or operon. (Gene Ontology, GO_0000987)

Genes (253):
KDM6A, ZGPAT, POU2F3, MZF1, ZNF536, MSX2, MEF2A, JUN, AEBP2, LEF1, SMARCE1, DMRTA2, FOXI1, PBX1, PRDM1, INSM1, CREBBP, FOXD1, EN1, RBBP4, HOXA5, NRF1, MUC1, SMARCC2, MYOG,
FEZF1, FUBP3, FOXP2, KLF1, GRHL1, NR1D1, MEIS1, NPAS4, GCM1, ESRRA, NFATC3, CEBPD, POU4F2, TCF12, MBD3, AGO1, FOXP4, MTF1, EGR2, JUND, DLX4, HOXA10, BHLHE41, ETS2, ATF3,
PER1, TFAP2A, NKX2-8, TXK, ZIC3, OTX2, CEBPE, MKX, JUNB, MESP1, ELF3, MIXL1, SMAD4, HDAC1, SMARCA4, CC2D1A, NFAT5, MTA2, NFATC4, CEBPB, SOX18, NR6A1, PAXBP1, NR1H2, DDN,
STAT1, RELA, ETV2, POU1F1, TBX2, GZF1, CREB3L2, RFX7, CEBPZ, ACTL6A, NR5A2, TFAP4, NEUROD1, NACC2, YBX1, ZNF395, MED1, IRF4, SMAD2, SMARCB1, KLF5, ASCL1, HNRNPK, GATAD2B, RAX,
POU4F3, PAX2, HOXC11, PITX3, MYBL1, MXD1, MYC, ETV1, DLX5, USF2, KLF4, HSF1, RUNX2, ZNF217, FEZF2, TFAM, SIX1, RBPJ, TCF7L2, ESR1, SOX10, NR3C1, OVOL1, TCF4, GATA3,
SMARCC1, PPARA, SMAD1, CHD4, MYF5, NFIC, ELF4, HOXA7, PITX1, ELK1, RFX1, PRDM5, MITF, UHRF1, SKIL, DMRTA1, ATOH1, DPF2, SP1, CTCFL, FOXK2, NFIA, PAX5, ZNF639, MEOX2,
CLOCK, ZNF516, GATA1, FLI1, BCL11A, SP3, NFATC2, MBD2, GLI3, CDX4, PDX1, GATA4, GSX1, DMRT2, CC2D1B, E2F4, FOXA2, ZNF281, AKNA, MEIS2, E2F8, AR, EHF, RFX6, PGR,
ELK3, NRL, SRF, DMRT1, CTCF, SMARCD2, MYPOP, RBPJL, ZNF746, PITX2, ZNF219, RFX4, CARF, MYBL2, SREBF2, MYF6, NR1H4, OTX1, IFI16, NOBOX, TCF3, NKX2-5, PHOX2B, NFKB2, SMAD3,
ACTB, DMRTB1, MEOX1, RFX8, ZSCAN21, NFIB, H2AZ1, PAX6, CEBPA, NKX3-2, CREB3, CREB1, FOXJ2, NEUROG3, HHEX, ETV4, SMAD6, GABPA, DMRTC2, BCL11B, TP73, PLAG1, RFX2, SPI1, ASCL2,
TGIF1, NFE2L3, RFX3, MEF2C, GLIS3, MYB, HDAC2, NKX6-1, RFX5, ATF4, CRX, ZKSCAN3, TBXT, ELF1, ONECUT2, MYOD1, DDIT3, ETV6, ZNF148, HNRNPC, ARID3B, GCFC2, IRF1, BATF3, DMRT3,
NEUROD6, HAND1, TBX3

Link: http://amigo.geneontology.org/amigo/term/GO:0000987
